Allantois cell, Mesoderm
Mus musculus, CellMarker 2.0

Papers: Hedgehog–FGF signaling axis patterns anterior mesoderm during gastrulation. Proceedings of the National Academy of Sciences of the United States of America 2020 (PMID 32561646)
Tissue: Mesoderm
Condition: normal

Marker genes (2):
- Pitx1 (paired-like homeodomain transcription factor 1): experiment (PMID 32561646)
- Tbx4 (T-box 4): experiment (PMID 32561646)
